Organism: Homo sapiens
Source: Gene Ontology annotations
Aspect: biological process
Evidence codes: ISS sequence or structural similarity

Genes annotated directly (1):
- SRRD (SRR1 domain containing): involved in, ISS

Further genes annotated to more specific terms (4):
- ABCB10 (ATP binding cassette subfamily B member 10)
- ABCB7 (ATP binding cassette subfamily B member 7)
- MIMS2 (mitochondrial inner membrane structural 2)
- SLC6A9 (solute carrier family 6 member 9)

GO term: regulation of heme biosynthetic process
Any process that modulates the frequency, rate or extent of the chemical reactions and pathways resulting in the formation of heme.
Identifier: GO:0070453
Synonyms: regulation of haem biosynthesis; regulation of haem biosynthetic process; regulation of heme anabolism; regulation of heme biosynthesis; regulation of heme formation; regulation of heme synthesis
Parent terms: is a regulation of tetrapyrrole biosynthetic process
Regulates: regulates heme biosynthetic process
Child terms with annotated genes: positive regulation of heme biosynthetic process (4)
